Organism: Homo sapiens
Source: miEAA, miRTarBase mature

microRNAs (1):
hsa-miR-155-5p

microRNA set: HSPB11
